microRNA set: GO0001736 establishment of planar polarity
Species: Mus musculus
Database: miEAA, miRWalk GO mature

microRNAs (10):
- mmu-miR-136-5p
- mmu-miR-92a-3p
- mmu-miR-223-3p
- mmu-miR-19b-3p
- mmu-miR-297a-5p
- mmu-miR-203-3p
- mmu-miR-301b-3p
- mmu-miR-194-5p
- mmu-miR-7b-5p
- mmu-miR-340-5p
